Disease: Stiff-Person syndrome
Species: Rattus norvegicus
Database: Rat Genome Database disease ontology annotations
Description: A movement disease that is of unknown etiology characterized by progressive rigidity.
Identifier: DOID:13366
Synonyms: congenital stiff-man syndrome; congenital stiff-person syndrome; familial startle disease; hereditary hyperekplexia; Moersch Woltmann Syndrome; SPS
Parent terms: is a hyperekplexia; is a syndrome; is a spinal cord disease; is a autoimmune disease of the nervous system; is a movement disease
Evidence codes: ISO sequence orthology; ISS sequence or structural similarity

Genes annotated directly (8):
- Ctnnb1 (catenin beta 1): ISO from ClinVar PMID:10192393
- Glra1 (glycine receptor, alpha 1): ISO from ClinVar PMID:10514101; ISO from CTD PMID:18175347
- Glrb (glycine receptor, beta): ISO from CTD
- Gphn (gephyrin): ISO from CTD; ISO from ClinVar PMID:25741868
- Hsd17b4 (hydroxysteroid (17-beta) dehydrogenase 4): ISO PMID:12225901
- Lama2 (laminin subunit alpha 2): ISO from ClinVar PMID:24225367
- Slc6a5 (solute carrier family 6 member 5): ISO from CTD PMID:25480793
- Trak1 (trafficking kinesin protein 1): ISS from MouseDO
